GO term: estrogen biosynthetic process
Species: Homo sapiens
Database: Gene Ontology annotations
Description: The chemical reactions and pathways resulting in the formation of estrogens, C18 steroid hormones that can stimulate the development of female sexual characteristics. Also found in plants.
Identifier: GO:0006703
Synonyms: estrogen anabolism; estrogen biosynthesis; estrogen formation; estrogen synthesis; oestrogen biosynthesis; oestrogen biosynthetic process
Parent terms: is a estrogen metabolic process; is a hormone biosynthetic process; is a steroid hormone biosynthetic process
Aspect: biological process
Evidence codes: IBA biological aspect of ancestor; IDA direct assay; IEA electronic annotation; ISS sequence or structural similarity; TAS traceable author statement

Genes annotated directly (8):
- HSD17B2 (hydroxysteroid 17-beta dehydrogenase 2): involved in, IDA PMID:11940569; TAS
- HSD17B1 (hydroxysteroid 17-beta dehydrogenase 1): involved in, IDA PMID:8994190; IEA; ISS; IBA
- HSD17B7 (hydroxysteroid 17-beta dehydrogenase 7): involved in, IDA PMID:12732193; IEA
- HSD17B8 (hydroxysteroid 17-beta dehydrogenase 8): involved in, IDA PMID:17978863; IBA; IEA
- CYP19A1 (cytochrome P450 family 19 subfamily A member 1): involved in, TAS; IEA
- AKR1B15 (aldo-keto reductase family 1 member B15): involved in, TAS
- HSD3B1 (hydroxy-delta-5-steroid dehydrogenase, 3 beta- and steroid delta-isomerase 1): involved in, TAS PMID:1944309
- HSD17B11 (hydroxysteroid 17-beta dehydrogenase 11): involved in, TAS

Genes annotated directly: involved in, IEA (4):
- DHRS11 (dehydrogenase/reductase 11)
- HSD17B12 (hydroxysteroid 17-beta dehydrogenase 12)
- HSD17B6 (hydroxysteroid 17-beta dehydrogenase 6)
- RDH8 (retinol dehydrogenase 8)
